Familial aortic dissection
Homo sapiens, Enrichr library Rare Diseases GeneRIF ARCHS4 Predictions

Set type: genes associated with a disease
Resource: https://www.ncbi.nlm.nih.gov/gene/about-generif

Genes (200):
RRBP1, LAMA2, PALLD, MXRA8, CDC42BPB, EPAS1, PXDN, IGFBP4, MFGE8, NID2, CAVIN1, TAGLN, SDF4, RAB11FIP5, LAMA4, MRGPRF, MRC2, INF2, PRRX2, MMP14, CLIC4, WDR1, NID1, STC2, GALNT10,
ITGA11, CYBRD1, MYO1A, RRAS, GNG12, ARHGEF17, ATP2B4, CD248, ECE1, CDH11, SLC12A4, TMBIM1, SNX33, GALNT5, DDR2, IRAG1, VEGFC, ENPEP, RECK, TMEM119, LTBP2, RPS6KA2, ADGRA2, FBLN5, COL6A2,
MYH9, MMP2, ISLR, MOGAT2, VASN, SI, ADAMTS2, LIMS2, MVP, PXDC1, NUCB1, EMILIN1, TRAM2, DAB2, GNA11, MYO1C, MICAL2, EFEMP2, SPARC, KANK2, ATP8B1, LASP1, SEC24D, C1S, CDHR2,
MYOF, MYO1D, TWIST2, COL1A1, CSRP1, ADAMTSL1, WNT5B, SEC61A1, CTHRC1, TIMP2, CCN1, RCN3, TGFB1I1, MGAT4B, ZNF469, EXT1, LMO7, ANXA11, MYL9, CEMIP, CALU, LRP1, SERPINH1, ELN, COL5A2,
COL5A1, NBL1, PCOLCE, NDST1, PRRX1, THBS2, CKAP4, CD151, COL4A2, TPM2, SMTN, MYLK, GAS6, LGALS1, COL6A3, FBN1, ITGB1, ANPEP, FBLN2, CRIM1, COL12A1, CDHR5, CALD1, IGFBP7, EHD2,
IGFBP6, PALM2AKAP2, LMNA, ITGB5, COL3A1, COPZ2, CYB5R3, ZYX, SH3PXD2A, ITGBL1, LOXL2, HDLBP, C1R, NEK7, LRP10, JCAD, SORBS3, SLC6A19, COL1A2, FKBP9, NIBAN2, PODN, SCARF2, PDGFRB, ADAM33,
LAMC1, FRMD6, TNFRSF1A, OSMR, SLIT3, KIRREL1, COL6A1, PLCB3, SSC5D, SYDE1, TLN1, TNS1, TPM4, CHPF2, ACTN4, COL16A1, FN1, HTRA1, GREM1, TBC1D2B, BMP1, LAMB2, LIMA1, HEG1, ACTN1,
THBS1, FSTL1, EVC, LOXL1, CYTH3, MEP1A, FLNA, PARVA, LAMB1, AFAP1, CLMP, TUBB6, CCDC80, MARVELD1, PDLIM7, LOX, CREB3L1, ALDH1L2, CCN2, LPAR1, FKBP10, PCDHGA12, CAV1, XPNPEP2, NTN4
